# nuclear positioning variant

Organism: Caenorhabditis elegans
Source: WormBase phenotype annotations

Variations in the directed movement of the nucleus to a specific location within a cell compared to control.

Genes whose perturbation gives this phenotype (32):
- puf-6 (Pumilio domain-containing protein 6): (RNAi) WBPaper00029045
- lmn-1 (Lamin-1): (RNAi) WBPaper00045548
- bicd-1 (Protein bicaudal D homolog): (allele) WBPaper00035598; (RNAi) WBPaper00035598; (RNAi) WBPaper00037662
- gpb-2 (Guanine nucleotide-binding protein subunit beta-2): (RNAi) WBPaper00005878
- pold-1 (DNA polymerase delta catalytic subunit): (RNAi) WBPaper00004449
- lem-2 (LEM protein 2): (RNAi) WBPaper00046424
- unc-73 (CRAL-TRIO domain-containing protein;DH domain-containing protein;Rho guanine nucleotide exchange factor 26;Triple functional domain protein): (RNAi) WBPaper00045833
- egal-1 (Egalitarian protein homolog): (RNAi) WBPaper00035598
- puf-7 (Pumilio domain-containing protein 7): (RNAi) WBPaper00029045
- dlc-1 (Dynein light chain 1, cytoplasmic): (RNAi) WBPaper00035598
- amph-1 (Amphiphysin): (allele) WBPaper00048715; (RNAi) WBPaper00048715
- 21ur-7788 (ncRNA): (allele) WBPaper00035598
- dhc-1 (Dynein heavy chain, cytoplasmic): (allele) WBPaper00035598; (RNAi) WBPaper00035598
- nud-2 (Protein nud-2): (allele) WBPaper00035598; (RNAi) WBPaper00035598
- unc-53 (Adapter protein unc-53;Calponin-homology (CH) domain-containing protein): (RNAi) WBPaper00045833
- rsef-1 (Ras and EF-hand domain-containing protein homolog): (RNAi) WBPaper00045833
- noca-1 (Non-centrosomal microtubule array protein 1): (RNAi) WBPaper00038381
- clip-1 (CAP-Gly domain-containing linker protein 1 homolog): (allele) WBPaper00048715; (RNAi) WBPaper00048715
- puf-5 (Pumilio domain-containing protein 5): (RNAi) WBPaper00029045
- F55C7.9 (ncRNA): (RNAi) WBPaper00045833
- 21ur-9557 (ncRNA): (allele) WBPaper00035598
- lis-1 (Lissencephaly-1 homolog): (RNAi) WBPaper00035598
- vab-10 (Calponin-homology (CH) domain-containing protein;GAR domain-containing protein;Microtubule-actin cross-linking factor 1;Nesprin-1;Spectrin beta chain): (allele) WBPaper00040080
- unc-6 (Netrin unc-6): (allele) WBPaper00040080
- let-733: (allele) WBPaper00003469
- eff-1 (Protein kinase domain-containing protein): (RNAi) WBPaper00045833
- F55C7.2 (uncharacterized protein): (RNAi) WBPaper00045833
- unc-84 (Nuclear migration and anchoring protein unc-84): (allele) WBPaper00038236; (allele) WBPaper00045548; (allele) WB:WBVar00143985
- mab-5 (Homeobox protein mab-5): (allele) WBPaper00000913
- gpb-1 (Guanine nucleotide-binding protein subunit beta-1;WD_REPEATS_REGION domain-containing protein): (RNAi) WBPaper00005878
- puf-9 (PUM-HD domain-containing protein): (RNAi) WBPaper00029255
- unc-83 (KASH domain-containing protein;Nuclear migration protein unc-83): (allele) WBPaper00035598; (RNAi) WBPaper00005053

Further genes annotated to more specific terms (300):
abcf-1 aco-2 acs-1 act-4 act-5 adr-1 agef-1 air-1 algn-2 anc-1 ani-2 apb-1 apc-2 aps-1 aps-3 arf-1 arf-5 arp-11 atad-3 atln-1 atp-4 B0412.6 B0412.7 C05C8.7 C11E4.6
C14C11.4 C16A3.11 C36A4.4 C37C3.2 C47G2.3 C49A9.9 C53H9.2 C56A3.8 cap-1 capg-2 cars-1 cbd-1 ccf-1 cct-1 cct-2 cct-5 cct-6 cct-7 cct-8 cdc-26 cdl-1 cgh-1 chc-1 chs-2 cin-4
clec-208 cogc-2 cogc-4 copb-2 copd-1 csn-6 cyb-1 cyb-3 cyk-3 cyk-4 cyk-7 D2005.1 dad-1 dgtr-1 dli-1 dsh-2 dut-1 dvc-1 dyn-1 E02H9.3 ect-2 eef-1G eef-2 egg-4 egg-5
egg-6 egl-45 eif-1 eif-2Bdelta eif-2gamma eif-3.B eif-3.D eif-3.E erm-1 etc-1 etr-1 evl-20 exos-9 F21D5.7 F22G12.3 F35C5.3 F38A1.8 F48G7.5 F54E7.11 fars-1 fasn-1 fbxa-215 fdps-1 fem-3 fos-1
gap-2 gars-1 gbf-1 gei-4 gfat-1 gfat-2 gld-1 gld-2 gld-3 glp-4 gna-2 gpr-1 gpr-2 gsk-3 hcp-3 hel-1 hmgr-1 hmgs-1 hrpr-1 hsp-1 hsp-90 hst-1 icd-2 ifet-1 iff-1
ifg-1 ima-3 ints-4 itr-1 kars-1 kdp-1 knl-2 knl-3 let-502 let-526 let-754 let-765 let-767 let-99 lig-1 lin-45 lin-5 lpd-7 mam-4 mcm-3 mcm-5 mcm-6 mdt-15 mdt-17 mdt-19
mek-2 mfsd-13.2 mig-5 mix-1 mom-2 mom-5 mpk-1 mrg-1 mrpl-47 nars-1 nhr-112 nhr-23 nkb-1 nmt-1 nmy-2 noah-2 npp-1 nssp-34 nud-1 oma-1 orai-1 osgn-1 ostb-1 ostd-1 paa-1
pab-1 pap-1 pcf-11 perm-1 perm-5 pes-8 pfd-3 pgm-3 pigb-1 plk-1 pnk-1 pop-1 pqn-80 pri-1 ptr-2 puf-11 puf-3 R06C1.15 R186.3 R186.8 rab-11.1 rab-5 rab-8 ral-1 ran-2
rars-1 rfc-3 rfc-4 rga-3 rhgf-3 rho-1 ribo-1 rmd-1 rog-1 rpb-11 rpc-2 rpl-21 rpl-36 rpl-7 rplp-0 rpn-9 rps-11 rps-12 rps-13 rps-17 rps-18 rps-28 rps-29 rpsa-1 rrsr-1
sar-1 sca-1 sec-12 sec-23 sec-24.1 sec-24.2 sec-61.A sly-1 smc-4 smgl-1 snr-1 snr-4 snr-6 snx-14 spin-2 spt-16 sqt-1 src-1 srpa-68 stt-3 syf-1 syx-5 szy-4 T01C3.11 T02H6.11
T02H6.3 T04A8.7 T05G5.17 T05H4.11 T10B5.3 T11G6.5 T24C4.5 tag-335 tat-5 tba-1 tbg-1 teg-4 thoc-2 tkr-3 tln-1 top-2 tpxl-1 trd-1 ttr-14 txdc-9 unc-32 unc-37 unc-45 unc-64 unc-85
utp-14 vha-1 vha-10 vha-12 vha-13 vha-17 vha-19 vha-8 vha-9 vps-45 vtip-1 wee-1.3 wve-1 Y32G9B.1 Y41E3.1 Y51A2A.4 Y51H7C.41 Y54G2A.15 Y54H5A.2 Y57G7A.5 ykt-6 ZC247.1 ZC376.8 ZK686.3 zmp-2

Identifier: WBPhenotype:0000511
Parent terms: is a cell physiology phenotype; is a organelle organization biogenesis variant
Child terms with annotated genes: VNC nuclear positioning variant (5); nuclear position defective early emb (31); pronuclear migration reduced early emb (1); germline nuclear positioning variant (266); nuclear anchoring variant (7)
